Organism: Pseudomonas aeruginosa PAO1
Source: Gene Ontology annotations
Aspect: molecular function
Evidence codes: IBA biological aspect of ancestor

Genes annotated directly (1):
- PA5546 (hypothetical protein): enables, IBA

GO term: cyclopropane-fatty-acyl-phospholipid synthase activity
Catalysis of the reaction: S-adenosyl-L-methionine + phospholipid olefinic fatty acid = S-adenosyl-L-homocysteine + phospholipid cyclopropane fatty acid.
Identifier: GO:0008825
Parent terms: is a S-adenosylmethionine-dependent methyltransferase activity
